microRNA set: NONHSAG020383
Species: Homo sapiens
Database: miEAA, NPInter mature

microRNAs (4):
hsa-miR-6088, hsa-miR-135b-5p, hsa-miR-143-3p, hsa-miR-4770
